# infantile-onset ascending hereditary spastic paralysis

Organism: Homo sapiens
Source: GenCC gene-disease validity submissions

Genes (1):
- ALS2 (alsin Rho guanine nucleotide exchange factor ALS2): strong (autosomal recessive, Genomics England PanelApp); strong (autosomal recessive, Labcorp Genetics (formerly Invitae)) PMID:12145748 PMID:12509863; supportive (autosomal recessive, Orphanet) PMID:24315819

Identifier: MONDO:0011797
